# MP_DECREASED_MOUNTING_BEHAVIOR

Organism: Mus musculus
Source: MSigDB 2026.2.Mm, Mammalian Phenotype Ontology

a decreased display, frequency, or duration of mounting activity, with or without pelvic thrusting and intromission, occurring prior to ejaculation

Members (5):
Chrm2, Cyp19a1, Esr2, Fos, Oprm1

Exact source: MP:0031650
